Organism: Homo sapiens
Source: ChEA3 tissue library, hematopoietic
Content: genes co-expressed with the factor in samples of this tissue

Co-expressed genes (300):
KRT5, ITGB4, KRT6A, KRT17, KRT14, KRT7, PKP1, KRT6B, LAMC2, SFN, TNS4, LAMB3, NLRP3P1, S100A14, SAA1, GJB3, C1orf116, SERPINB5, PTHLH, TRIM29, LCE3D, SAA2-SAA4, DSP, ITGB6, KRT19,
S100A2, FGFBP1, RAB25, ADGRF4, CKMT1A, COL17A1, CLDN1, SLC8A2, CKMT1B, SERPINB3, LAMA3, EGFR, PERP, TACSTD2, CBLC, PMEPA1, FAT2, SNAI2, SPRR1B, IL1A, RSPO4, ALDH1A3, S100A7, TFAP2A, ANXA8,
EPHA2, KLF5, CDS1, BNC1, GJB2, CH507-42P11.2, GRB7, AC234582.1, MET, ANXA8L1, SH2D5, KRT6C, LXN, CDH3, NKX2-8, IGLVIV-59, PLCH2, SDC4, SACK1H, C1QL1, GJB5, C19orf33, PCDH1, SEMA3F, CAMSAP2,
F3, MST1R, FHOD3, IGFL1, MAL2, RP11-58A17.3, CTC-512J12.7, ITGA6, YBX2, SCNN1A, LCE3E, SOX15, NIPAL4, IRX2, SACK1B, KRT16P5, ITGA3, TGFA, ERRFI1, CDH1, KCNS1, NLRP10, SDC1, NEFH, PERM1,
RP11-456N14.6, H4C13, H4C6, ARHGEF34P, BCL9L, LAD1, RHOD, DDR1, EHF, ANLN, FBXO2, COL4A6, KIAA1217, CLDN7, TSPAN8, SBSN, TENT5B, CNOT12, SPRR3, NECTIN1, DSC3, RP11-247I13.3, H4C1, PLA2G2A, LAMA5,
TFRC, UCN2, RP11-1072N2.4, SEPTIN10, SPTA1, RP11-438F14.10, TGM1, CD36, LEPR, TLCD4, AC023274.4, H4C4, RPL7P16, ARHGEF16, TFCP2L1, ZBTB45P2, SOX9, H3C12, H1-5, CEP170B, CLCA2, VN1R108P, KLK14, PTPRF, OVOL1,
RP11-757F18.3, ESRP1, SLC7A5, NAGS, DOCK9, SPRR1A, SEC14L2, SCGB1D2, PPL, AHNAK2, LRIG3, MYO1D, CAV1, H2BC9, GCK, UGT2A3, CDC50B, H1-6, CALML3, CLCN4, CCK, DAB2IP, COL7A1, RP11-1267H10.1, ARHGEF5,
CFAP77, FOXA1, ELOVL4, MRGPRX4, LGALS7, BAG3, AMIGO2, RP11-575G13.2, RP11-689E3.2, OR5BA1P, AP000641.1, PKP3, PATE3, CRCT1, ALDH3B2, ITGA2, OR4P4, PLEK2, TLX3, RP11-411G2.1, NTF4, SLC26A2, FOSL1, H1-3, PKLR,
SPTB, RP11-1223D19.6, RAPH1, CADM3, IL20RB, A4GALT, TSPAN1, STEAP2, OSMR, RP11-174F8.1, MARK2P15, CLDN34, AC097523.3, SOWAHA, CAV2, ACP3, PPP1R14C, RP11-265G8.3, ITPR3, SLC45A2, CAST, TUBG2, HAS3, IVL, RP11-22B10.3,
ATP5PDP3, MUC13, RP1-20N18.10, H4C5, H4C14, ACSL3, IGSF3, H2BC10, PAX9, TRGJ1, TRGJ2, SPRR2A, CLCN3, CDKN2A, MTND1P24, EPAS1, AC073850.6, RNASE7, ERFE, RPL9P5, COX6CP3, H4C11, TEAD1, ENTPD2, HES6,
GOLGA4, CWH43, CPNE4, MYO1B, H4C8, SLC22A5, IER3, CPOX, SACK1A, GJB1, H3C11, STEAP1, ANK1, RP11-368P15.2, H4C2, TGFB2, H2BC3, COBLL1, CNTN3, GPHN, SPMIP6, H2BC6, RP11-310E22.6, DEFB132, RP11-107K17.2,
GPX3, H2AC4, PORCN, RIPK4, FAT1, RP11-690C23.3, CTC-830E23.1, DDI2, PLLP, DMXL1, TPSG1, DAG1, H3C7, KRT16P6, LAMB1, CDC42EP1, REV1, EDRF1, AC005077.5, TPR, VSTM2L, KLK4, RP4-714D9.4, SOWAHC, FSTL3

Transcription factor: IRF6 (interferon regulatory factor 6)
